Organism: Mus musculus
Source: Gene Ontology annotations
Aspect: cellular component
Evidence codes: IBA biological aspect of ancestor; IEA electronic annotation; ISO sequence orthology; ISS sequence or structural similarity

Genes annotated directly (4):
- Crnkl1 (crooked neck pre-mRNA splicing factor 1): part of, ISS; IBA; IEA; ISO
- Eftud2 (elongation factor Tu GTP binding domain containing 2): part of, ISS; IBA; ISO
- Rbm22 (RNA binding motif protein 22): part of, IBA; IEA; ISO
- Xab2 (XPA binding protein 2): part of, ISS; IBA; IEA; ISO

Genes annotated directly: part of, ISS; IEA; ISO (15):
Bcas2, Cdc40, Cwc15, Dhx8, Plrg1, Ppie, Ppil1, Prpf8, Snrpa1, Snrpb, Snrpb2, Snrpd2, Snrpd3, Srrm2, Syf2

Genes annotated directly: part of, IEA; ISO (11):
Slu7, Bud31, Nkap, Aqr, Snrnp200, Prkrip1, Magoh, Casc3, Prpf19, Cactin, Snrnp40

Genes annotated directly: part of, ISO (8):
Eif4a3 Fam32a Eif4a3l2 Cdc5lrt9 Cdc5lrt8 Rbm8a Cwc22rt3 Eif4a3l1

Genes annotated directly: part of, ISS; ISO (7):
- Cdc5l (cell division cycle 5-like)
- Cwc22 (CWC22 spliceosome-associated protein)
- Snrpd1 (small nuclear ribonucleoprotein D1)
- Snrpe (small nuclear ribonucleoprotein E)
- Snrpf (small nuclear ribonucleoprotein polypeptide F)
- Snrpg (small nuclear ribonucleoprotein polypeptide G)
- Snw1 (SNW domain containing 1)

GO term: U2-type catalytic step 2 spliceosome
A spliceosomal complex that contains the U2, U5 and U6 snRNPs bound to a splicing intermediate in which the first catalytic cleavage of the 5' splice site has occurred. The precise subunit composition differs significantly from that of the catalytic step 1, or activated, spliceosome, and includes many proteins in addition to those found in the U2, U5 and U6 snRNPs.
Identifier: GO:0071007
Synonyms: major catalytic step 2 spliceosome
Parent terms: is a U2-type spliceosomal complex; is a catalytic step 2 spliceosome
